Microtus pinetorum: curated Gene Ontology annotations
Source: UniProt-GOA
Evidence codes: ISS sequence or structural similarity

mitochondrial inner membrane (cellular component, GO:0005743)
- MT-CYB (Cytochrome b): located in, ISS
